Organism: Homo sapiens
Source: DSigDB
Evidence: kinase inhibitor profiling, LINCS panel

Targets (26):
- PIK3CG (phosphatidylinositol-4,5-bisphosphate 3-kinase catalytic subunit gamma): 4.2% of control activity at 1uM
- LRRK2 (leucine rich repeat kinase 2): 2.2% of control activity at 1uM; 0.9% of control activity at 1uM
- AURKA (aurora kinase A): 2.4% of control activity at 1uM
- TNK1 (tyrosine kinase non receptor 1): 1.0% of control activity at 1uM
- FGR (FGR proto-oncogene, Src family tyrosine kinase): 6.6% of control activity at 1uM
- JAK2 (Janus kinase 2): 1.3% of control activity at 1uM
- TAOK2 (TAO kinase 2): 0.6% of control activity at 1uM
- PLK4 (polo like kinase 4): 1.8% of control activity at 1uM
- BMPR1B (bone morphogenetic protein receptor type 1B): 13.0% of control activity at 1uM
- BLK (BLK proto-oncogene, Src family tyrosine kinase): 12.0% of control activity at 1uM
- MAPK7 (mitogen-activated protein kinase 7): 0.3% of control activity at 1uM
- JAK1 (Janus kinase 1): 4.8% of control activity at 1uM
- SBK3 (SH3 domain binding kinase family member 3): 5.4% of control activity at 1uM
- TYK2 (tyrosine kinase 2): 1.9% of control activity at 1uM
- ULK2 (unc-51 like autophagy activating kinase 2): 6.2% of control activity at 1uM
- TAOK3 (TAO kinase 3): 1.2% of control activity at 1uM
- CSF1R (colony stimulating factor 1 receptor): 5.8% of control activity at 1uM
- TAOK1 (TAO kinase 1): 0.9% of control activity at 1uM
- AURKB (aurora kinase B): 1.4% of control activity at 1uM
- ABL1 (ABL proto-oncogene 1, non-receptor tyrosine kinase): 0.6% of control activity at 1uM; 3.0% of control activity at 1uM; 3.3% of control activity at 1uM; 3.6% of control activity at 1uM
- MKNK2 (MAPK interacting serine/threonine kinase 2): 8.4% of control activity at 1uM
- MAP3K2 (mitogen-activated protein kinase kinase kinase 2): 0.2% of control activity at 1uM
- RET (ret proto-oncogene): 15.0% of control activity at 1uM; 3.0% of control activity at 1uM; 1.7% of control activity at 1uM; 4.2% of control activity at 1uM
- MAP3K3 (mitogen-activated protein kinase kinase kinase 3): 0.4% of control activity at 1uM
- DCLK1 (doublecortin like kinase 1): 1.8% of control activity at 1uM
- DCLK2 (doublecortin like kinase 2): 0.6% of control activity at 1uM

Compound: XMD-12
